Organism: Homo sapiens
Source: GenCC gene-disease validity submissions

Genes (1):
- UBR4 (ubiquitin protein ligase E3 component n-recognin 4): moderate (autosomal dominant, PanelApp Australia) PMID:23982692 PMID:28600779

Disease: hereditary episodic ataxia
Identifier: MONDO:0016227
